Organism: Homo sapiens
Source: Enrichr library PFOCR Pathways 2023
Set type: genes read from a pathway figure of a published paper
Resource: https://pfocr.wikipathways.org/

Genes (9):
POMC, IGF1R, NPY, AGRP, MC4R, LEPR, IGF1, ARC, INSR

Set: PMC4184910 F1
Study: PMC4184910
